RNU1-11P (Homo sapiens): relations recorded in curated interaction databases

RNU1-11P interacts with TRIM25 (BioGRID) [PMID 29117863].